# GOBP_MATURATION_OF_SSU_RRNA_FROM_TRICISTRONIC_RRNA_TRANSCRIPT_SSU_RRNA_5_8S_RRNA_LSU_RRNA

Organism: Homo sapiens
Source: MSigDB 2026.2.Hs, GO biological process

maturation of SSU-rRNA from tricistronic rRNA transcript (SSU-rRNA, 5.8S rRNA, LSU-rRNA)

Members (38):
- TSR2 (TSR2 ribosome maturation factor)
- NOC4L (nucleolar complex associated 4 homolog)
- UTP25 (UTP25 small subunit processome component)
- ABT1 (activator of basal transcription 1)
- FCF1 (FCF1 rRNA-processing protein)
- HEATR1 (HEAT repeat containing 1)
- UTP4 (UTP4 small subunit processome component)
- POP1 (POP1 ribonuclease P/MRP subunit)
- NOP9 (NOP9 nucleolar protein)
- RPS21 (ribosomal protein S21)
- DCAF13 (DDB1 and CUL4 associated factor 13)
- DHX37 (DEAH-box helicase 37)
- UTP6 (UTP6 small subunit processome component)
- RPS19 (ribosomal protein S19)
- UTP3 (UTP3 small subunit processome component)
- UTP18 (UTP18 small subunit processome component)
- SLX9 (SLX9 ribosome biogenesis factor)
- RRS1 (regulator of ribosome synthesis 1)
- RPS13 (ribosomal protein S13)
- WDR46 (WD repeat domain 46)
- NOL10 (nucleolar protein 10)
- RRP9 (ribosomal RNA processing 9, U3 small nucleolar RNA binding protein)
- RPS16 (ribosomal protein S16)
- RPP40 (ribonuclease P/MRP subunit p40)
- RRP36 (ribosomal RNA processing 36)
- AATF (apoptosis antagonizing transcription factor)
- BMS1 (BMS1 ribosome biogenesis factor)
- PDCD11 (programmed cell death 11)
- KRI1 (KRI1 homolog)
- WDR43 (WD repeat domain 43)
- NOP14 (NOP14 nucleolar protein)
- NGDN (neuroguidin)
- UTP20 (UTP20 small subunit processome component)
- PWP2 (PWP2 small subunit processome component)
- TBL3 (transducin beta like 3)
- UTP23 (UTP23 small subunit processome component)
- RCL1 (RNA terminal phosphate cyclase like 1)
- TSR1 (TSR1 ribosome maturation factor)

Exact source: GO:0000462
